Organism: Arabidopsis thaliana
Source: Gene Ontology annotations
Aspect: biological process
Evidence codes: IMP mutant phenotype

Genes annotated directly (2):
- PSAT1: acts upstream of or within, IMP PMID:19923239
- ASAT1: involved in, IMP PMID:19923239

GO term: sterol catabolic process
The chemical reactions and pathways resulting in the breakdown of sterols, steroids with one or more hydroxyl groups and a hydrocarbon side-chain in the molecule.
Identifier: GO:0016127
Synonyms: sterol breakdown; sterol catabolism; sterol degradation
Parent terms: is a steroid catabolic process; is a sterol metabolic process
